Organism: Mus musculus
Source: Alliance of Genome Resources disease annotations
Evidence codes: TAS traceable author statement

Associated genes (2):
- Ift88 (intraflagellar transport 88): implicated, TAS PMID:30289203
- Pdgfra (platelet derived growth factor receptor, alpha polypeptide): implicated, TAS (Pdgfra<tm2Sor>) PMID:20071345

Disease: scimitar syndrome
A congenital heart disease that is characterized by partial or entire anomalous curved venous drainage of the right lung to the inferior vena cava, association with variable right lung and pulmonary artery hypoplasia, dextraposition of the heart and an anomalous systemic blood supply to the ipsilateral lung.
Identifier: DOID:4297
Synonyms: anomalous pulmonary venous return; APVR; congenital venolobar syndrome; Halasz syndrome; hypogenetic lung syndrome; mirror-image lung syndrome
Parent terms: is a congenital heart disease; is a vascular disease; is a syndrome; is a lung disease; is a Vascular Malformations; is a Respiratory System Abnormalities
